Relations of Homo sapiens ANAPC10 in curated interaction databases, through Pathway Commons

ANAPC10 interacts with ANAPC1 (IntAct/DIP/BioGRID/HPRD) [PMID 10318877, 10922056, 16648845, 20360068, 21186364, 22939629 and 5 more]; ANAPC11 (IntAct/DIP/BioGRID/HPRD) [PMID 10922056, 11739784, 16648845, 25043029, 26083744, 27120157 and 1 more]; ANAPC13 (IntAct/DIP/BioGRID) [PMID 25043029, 26083744, 27120157, 27509861, 28514442, 33961781]; ANAPC15 (IntAct/DIP/BioGRID) [PMID 23007861, 25043029, 26083744, 26496610, 27120157, 27509861 and 1 more]; ANAPC16 (IntAct/DIP/BioGRID) [PMID 20360068, 25043029, 26083744, 27120157, 27509861, 33961781 and 1 more]; ANAPC2 (IntAct/DIP/BioGRID/HPRD) [PMID 10318877, 10922056, 12956947, 21186364, 22939629, 25043029 and 5 more]; ANAPC4 (IntAct/DIP/BioGRID/HPRD) [PMID 10318877, 10922056, 12956947, 16648845, 21186364, 22939629 and 11 more]; ANAPC5 (IntAct/DIP/BioGRID/HPRD) [PMID 10318877, 10922056, 16648845, 21186364, 25043029, 26083744 and 4 more]; ANAPC7 (IntAct/DIP/BioGRID/HPRD) [PMID 10318877, 10922056, 16648845, 21186364, 22939629, 25043029 and 5 more]; APBB1 (HPRD) [PMID 16055720]; APC2 (HPRD) [PMID 16648845]; APEX1 (BioGRID) [PMID 28986522]; ARID1A (HPRD) [PMID 16055720]; BARD1 (HPRD) [PMID 15383276]; BUB1B (IntAct/BioGRID) [PMID 25673878, 27509861]; C16orf87 (BioGRID) [PMID 33961781]; CALML3 (BioGRID) [PMID 33961781]; CASP1 (BioGRID) [PMID 34407203]; CCNB1 (BioGRID) [PMID 25750436]; CCT2 (HPRD) [PMID 16055720]; CCT4 (HPRD) [PMID 16055720]; CCT7 (HPRD) [PMID 16055720]; CDC16 (IntAct/DIP/BioGRID/HPRD) [PMID 10318877, 10498862, 10922056, 16648845, 20360068, 21186364 and 9 more]; CDC20 (IntAct/DIP/BioGRID/HPRD) [PMID 10318877, 18997788, 20360068, 25306918, 25750436, 26811472 and 2 more]; CDC23 (IntAct/DIP/BioGRID/HPRD) [PMID 10318877, 10922056, 16648845, 20360068, 21186364, 22939629 and 8 more].
ANAPC10 interacts with CDC26 (IntAct/DIP/BioGRID/HPRD) [PMID 10922056, 16648845, 20360068, 25043029, 26083744, 26344197 and 4 more]; CDC27 (IntAct/DIP/BioGRID/HPRD) [PMID 10318877, 10498862, 10922056, 11524682, 12956947, 14657031 and 16 more]; CDH1 (BioGRID) [PMID 35831314]; CEP164 (HPRD) [PMID 16055720]; CFAP97 (IntAct/BioGRID) [PMID 26496610]; CHAF1A (HPRD) [PMID 15456888]; CHD3 (HPRD) [PMID 15383276]; CPSF6 (HPRD) [PMID 16055720]; DNAJB9 (HPRD) [PMID 15456888]; E2F1 (BIND) [PMID 12808131]; ESR2 (BioGRID) [PMID 29509190]; FBXO43 (BioGRID) [PMID 34595750]; FBXO5 (IntAct/DIP/BioGRID) [PMID 23708001, 26083744, 33961781]; FZR1 (IntAct/DIP/BioGRID) [PMID 10500174, 12956947, 21186364, 25043029, 26083744, 33306668]; GAS7 (HPRD) [PMID 16055720]; GLS (BioGRID) [PMID 31023143]; H2BC21 (BioGRID) [PMID 35271311]; H4C1 (BioGRID) [PMID 30804502]; H4C11 (BioGRID) [PMID 30804502]; H4C12 (BioGRID) [PMID 30804502]; H4C13 (BioGRID) [PMID 30804502]; H4C14 (BioGRID) [PMID 30804502]; H4C15 (BioGRID) [PMID 30804502]; H4C16 (BioGRID) [PMID 30804502]; H4C2 (BioGRID) [PMID 30804502].
ANAPC10 interacts with H4C3 (BioGRID) [PMID 30804502]; H4C4 (BioGRID) [PMID 30804502]; H4C5 (BioGRID) [PMID 30804502]; H4C6 (BioGRID) [PMID 30804502]; H4C8 (BioGRID) [PMID 30804502]; H4C9 (BioGRID) [PMID 30804502]; HHEX (BioGRID) [PMID 27097363]; HNF4A (BIND) [PMID 14988562]; HNRNPH1 (HPRD) [PMID 15456888]; HNRNPL (BioGRID) [PMID 28611215]; HNRNPM (HPRD) [PMID 15456888]; HOXD13 (BioGRID) [PMID 27097363]; HSCB (IntAct) [PMID 24606901]; HSPA1A (HPRD) [PMID 15456888]; HSPA1B (HPRD) [PMID 15456888]; HSPA5 (HPRD) [PMID 15456888]; HSPA8 (HPRD) [PMID 15456888]; HTT (HPRD) [PMID 11172033]; IFITM3 (HPRD) [PMID 15456888, 16055720]; ITCH (HPRD) [PMID 16055720]; JUN (IntAct) [PMID 25609649]; LIG4 (BioGRID) [PMID 22990118]; LNP1 (BioGRID) [PMID 27097363]; LRP1 (BioGRID/HPRD) [PMID 10827173]; LRP2 (BioGRID) [PMID 10827173].
ANAPC10 interacts with LRP8 (BioGRID) [PMID 10827173]; LUC7L (HPRD) [PMID 15383276]; MAD2L1 (IntAct) [PMID 27509861]; MAPK8IP2 (IntAct/BioGRID) [PMID 25814554]; MAX (BIND) [PMID 12808131]; MDC1 (BioGRID) [PMID 22990118]; MDP1 (BioGRID) [PMID 33961781]; MYC (BIND) [PMID 12808131]; NAP1L4 (BioGRID) [PMID 26344197]; NEDD4 (HPRD) [PMID 16055720]; NEDD8-MDP1 (BioGRID) [PMID 33961781]; NEK2 (BioGRID) [PMID 36736316]; NLRP3 (BioGRID) [PMID 34407203]; NPM1 (HPRD) [PMID 15456888]; NUP98 (BioGRID) [PMID 27097363]; PCBP1 (HPRD) [PMID 15456888]; PIAS4 (HPRD) [PMID 15383276]; PIN1 (HPRD) [PMID 16055720]; PLEKHA4 (BioGRID) [PMID 31091453]; PLEKHA5 (HPRD) [PMID 16055720]; PLPPR2 (BioGRID) [PMID 26186194]; POLR2A (HPRD) [PMID 9315662]; PPP2R1A (IntAct/BioGRID) [PMID 17540176]; PQBP1 (HPRD) [PMID 16055720]; PRKN (BioGRID) [PMID 35256949].
ANAPC10 interacts with PRPF40A (HPRD) [PMID 16055720]; PTBP3 (IntAct) [PMID 22575643]; PTEN (BioGRID) [PMID 31685992]; PYCARD (BioGRID) [PMID 34407203]; RAPGEF3 (HPRD) [PMID 15456888, 16055720]; RECQL4 (BioGRID) [PMID 29229926]; SETDB1 (HPRD) [PMID 15383276]; SF1 (HPRD) [PMID 11604498]; SF3A1 (HPRD) [PMID 15456888, 16055720]; SF3A2 (HPRD) [PMID 16055720]; SF3B1 (HPRD) [PMID 15456888, 16055720]; SF3B3 (HPRD) [PMID 16055720]; SF3B4 (HPRD) [PMID 15456888, 16055720]; SMAD2 (BIND/BioGRID/HPRD) [PMID 15144564]; SMAD3 (BIND/BioGRID/HPRD) [PMID 15144564, 35831314]; SMARCC1 (HPRD) [PMID 16055720]; SMARCC2 (HPRD) [PMID 16055720]; SMARCE1 (HPRD) [PMID 16055720]; SMPD2 (IntAct/BioGRID) [PMID 26186194, 28514442]; SMURF1 (HPRD) [PMID 16055720]; SP110 (BioGRID) [PMID 31753913]; SRSF1 (HPRD) [PMID 15456888]; TAF1 (BIND) [PMID 12808131]; TAF3 (BioGRID) [PMID 26344197]; TAF5 (BioGRID) [PMID 26344197].
ANAPC10 interacts with TNFRSF1B (BioGRID) [PMID 33961781]; TP53BP1 (BioGRID) [PMID 22990118]; TPM4 (HPRD) [PMID 15456888]; TSC22D2 (BioGRID) [PMID 27337956]; U2AF2 (HPRD) [PMID 15456888]; UTP15 (BioGRID) [PMID 26344197]; WBP4 (HPRD) [PMID 16055720]; WWOX (HPRD) [PMID 16055720]; XPO1 (BioGRID) [PMID 26673895]; ZNG1A (BioGRID) [PMID 26186194]; ZRANB1 (BioGRID) [PMID 35944360].
ANAPC10 is in a complex with ANAPC1 (IntAct/CORUM) [PMID 9695848, 10318877, 14681455, 15678131, 16364912, 16896351]; ANAPC11 (IntAct) [PMID 9695848, 14681455, 15678131, 16364912, 16896351]; ANAPC13 (IntAct) [PMID 9695848, 14681455, 15678131, 16364912, 16896351]; ANAPC15 (IntAct) [PMID 9695848, 14681455, 15678131, 16364912, 16896351]; ANAPC16 (IntAct) [PMID 9695848, 14681455, 15678131, 16364912, 16896351]; ANAPC2 (IntAct/CORUM) [PMID 9695848, 10318877, 14681455, 15678131, 16364912, 16896351]; ANAPC4 (IntAct/CORUM) [PMID 9695848, 10318877, 14681455, 15678131, 16364912, 16896351]; ANAPC5 (IntAct/CORUM) [PMID 9695848, 10318877, 14681455, 15678131, 16364912, 16896351]; ANAPC7 (IntAct/CORUM) [PMID 9695848, 10318877, 14681455, 15678131, 16364912, 16896351]; CDC16 (IntAct/CORUM) [PMID 9695848, 10318877, 14681455, 15678131, 16364912, 16896351]; CDC23 (IntAct/CORUM) [PMID 9695848, 10318877, 14681455, 15678131, 16364912, 16896351]; CDC26 (IntAct) [PMID 9695848, 14681455, 15678131, 16364912, 16896351]; CDC27 (IntAct/CORUM) [PMID 9695848, 10318877, 14681455, 15678131, 16364912, 16896351]; CDH1 (CORUM) [PMID 15144564]; NEDD9 (CORUM) [PMID 15144564]; SMAD3 (CORUM) [PMID 15144564].